Lung V2 (HLCA)-ann Level 2-Lymphoid
Homo sapiens, Enrichr library Azimuth 2023

Set type: marker genes of a cell type
Resource: https://azimuth.hubmapconsortium.org/

Genes (9):
CCL5 CD3D CD69 CD7 CORO1A CXCR4 GZMA IL32 NKG7
